Organism: Homo sapiens
Source: DSigDB
Evidence: PubChem bioassay activity

Targets (1):
- HSD17B4 (hydroxysteroid 17-beta dehydrogenase 4)

Compound: Cyanidin
